Organism: Saccharomyces cerevisiae S288C
Source: Gene Ontology annotations
Aspect: molecular function
Evidence codes: IBA biological aspect of ancestor; IDA direct assay; IEA electronic annotation; IGI genetic interaction; IMP mutant phenotype; ISA sequence alignment; TAS traceable author statement

Genes annotated directly (19):
- GIP4: enables, IMP PMID:16537909; IEA
- SHP1: enables, IMP PMID:23418575; IMP PMID:7891699
- CDC55: enables, IGI with RTS1 PMID:17550305; IEA; IBA
- GIP1: enables, IDA PMID:11724821; IDA (part of ascospore-type prospore membrane formation; occurs in prospore membrane) PMID:29046399
- RRD2 (peptidylprolyl isomerase RRD2): enables, IMP PMID:12952889
- REG2: enables, IDA (has input GLC7) PMID:8649403
- RTS1: enables, IDA PMID:9079645; IEA
- RRD1 (peptidylprolyl isomerase RRD1): enables, IMP PMID:12952889
- BUD14: enables, IDA PMID:16107882; IMP PMID:16107882
- CDC48 (AAA family ATPase CDC48): enables, IMP PMID:23418575
- PIG2: enables, ISA PMID:9046081
- PIG1: enables, IGI with GAC1 PMID:9046081; IMP PMID:9046081
- PSY4 (Psy4p): enables, IMP PMID:16857015; IEA; IBA
- GIP2 (Gip2p): enables, IDA (has input GLC7) PMID:8754819
- GIP3: enables, IMP PMID:16537909
- PSY2 (Psy2p): enables, IDA (has input RAD53) PMID:17517611; IEA
- GAC1: enables, IMP (has input GLC7) PMID:11459182; IGI with GLC7 PMID:1310938
- REG1: enables, TAS PMID:11412094
- SPO7: enables, IEA

Genes annotated directly: enables, IBA (8):
TPD3, TAP42, YPI1, SAP190, SAP155, SDS22, SAP4, SAP185

Further genes annotated to more specific terms (17):
CNB1, DPM2, GLC8, ICE2, IGO1, IGO2, NET1, RCN1, RTS3, SDS23, SDS24, SIS2, TFG1, TIP41, VHS3, ZDS1, ZDS2

GO term: protein phosphatase regulator activity
Binds to and modulates the activity of a protein phosphatase.
Identifier: GO:0019888
Parent terms: is a phosphatase regulator activity
Child terms with annotated genes: protein phosphatase inhibitor activity (14); calcium-dependent protein serine/threonine phosphatase regulator activity (2); protein phosphatase activator activity (9)
